# Photophore

Organism: Homo sapiens
Source: Enrichr library Jensen TISSUES
Set type: genes or proteins expressed in a tissue or cell type
Resource: http://tissues.jensenlab.org/

Genes (9):
SYT3, SRSF10, TMX1, DST, RAI1, PGLYRP1, PSMD10, PGLYRP2, SYT2
